Transcription factor: SCMH1 (Scm polycomb group protein homolog 1)
Species: Homo sapiens
Database: ChEA3 tissue library, fibroblast
Content: genes co-expressed with the factor in samples of this tissue

Co-expressed genes (300):
ZBTB4, THRA, MLLT6, PI4KA, DVL3, ADD1, ABR, ZSWIM8, PPP1R9B, MLLT1, WDTC1, CIC, PACS1, TBKBP1, CIZ1, KIRREL1, ADGRA2, MAST2, GBF1, CDC42BPB, SELENON, ATN1, GNB1, ZBTB47, TAFA1,
ABL1, EVI5L, TESK1, NDST1, PTPN21, TFE3, FAM168B, ARHGAP35, UBE2FP2, DENND5A, ZC3H7B, RP11-290I21.2, MPRIP, MTSS2, FAM168A, FKBP8, ATRN, CTIF, MAPKAPK2, ATXN7L3, TOM1L2, MAP4, RXRB, XPO6, CTDSP1,
MYO1C, SBF1, GRINA, PKN1, SKI, PPARD, PKD1, GNA11, DLG4, AGPAT3, ZBTB7B, AP2A1, PRKACA, TNRC18, ZZEF1, TIMP2, MFN2, VPS26B, PLEKHM2, CALM3, RAB11FIP3, RAPGEF1, AKT1, STRN4, PHF1,
SLC35E2B, GDI1, ELF4, SNX19, MAPK3, ARHGAP23, BTBD2, PIK3R2, NFIX, TBC1D9B, PTPRM, PATL1, ZNF865, WDR82, AC138969.4, KIFC2, RUSF1, MAZ, ARHGEF11, ANXA6, SEC16A, RP11-958N24.1, EVL, LASP1, CD99L2,
ZNF358, BCL9L, CAMTA2, AP2B1, MAP7D1, C15orf62, ATXN1L, HIVEP2, GNAS, WIZ, TGOLN2, ATP8B2, CNOT12, ATF4, CLIP2, MINK1, TNS2, ANKRD52, BACE1, ZNF512B, RP11-1212A22.1, CHD3, ELK1, TEF, FBXL7,
CTDSP2, FBRS, RAB11FIP5, IP6K1, PLXNA1, SRC, RAI1, RASA3, DLST, SCRN1, DOCK1, NUMA1, SYDE1, TNS1, SORBS3, INPPL1, COL16A1, RHOBTB2, SLC4A2, DNAJB2, PPP6R2, AGPAT1, ARAP1, SIK3, TMEM259,
INO80, PCDHGC3, MRC2, RUSC2, IRAK1, BLTP2, LRP3, ABCA2, FKBP10, PITPNM1, CNTNAP1, JOSD1, RIN3, MADD, PIP4K2B, APH1A, CHST3, UBE2Z, PIP5K1C, ZDHHC8, CUEDC1, MMP2, EXOC7, PPP1R12C, CTDNEP1,
GPR107, SPEG, ZMIZ2, WNK1, TRAF7, RGP1, CDC42EP1, RIPOR1, TLE5, FAM20C, TMEM250, AP2A2, TRIM8, ARHGAP21, UBXN6, CYTH3, ZHX3, ZNF646, SCAF1, ZFP91, MEF2D, ZMIZ1, KANK2, TRAPPC10, ZNF777,
PIEZO1, TEAD1, LAMB2, RARA, SEC61A1, GLIS2, TMEM240, MYOF, UBE3C, ZNF736P10Y, LZTR1, ERGIC1, SEPTIN8, BAHCC1, MGAT4B, TNFSF12, MEGF8, TAB1, PPP1R18, CERK, EVC, REPIN1, ST6GALNAC6, CEP170B, ANTXR1,
CDK16, DAB2IP, RXRA, USF2, TRAM2, HDAC7, NLGN2, EHBP1L1, SCYL1, MYO9B, MTMR3, GRK2, SBNO2, LRP1, SMCR8, TEX261, TAOK2, ISY1-RAB43, NSMF, SUPT5H, CICP14, ADCY3, COL6A2, ERF, FAM219A,
ZDHHC5, HR, TBC1D9, COL1A1, DLG5, MICALL1, GSK3B, NFE2L1, CRTC2, MARVELD1, ZER1, ATF6B, NBL1, CTSZ, REXO1, LAMA4, RP11-777F6.3, GPSM1, ALDH1L2, HNRNPUL2-BSCL2, PTPA, PLXND1, NOTCH2, PIP5K1A, SRCAP,
STIM1, HDLBP, DVL1, CLPTM1, RAD23B, PLXNB2, PDZRN3, TBC1D2B, B4GALT2, HDAC5, OCRL, HIRA, SPTAN1, PCDHGA12, EIF4H, BCL2L2, FLNA, SLC41A1, LDB1, LZTS2, FOXK2, ADGRB2, HNRNPUL1, ARHGEF25, WASHC5
